TFEC (transcription factor EC)
Homo sapiens, ChEA3 tissue library, all tissues

Content: genes co-expressed with the factor in samples of this tissue

Co-expressed genes (300):
EMILIN2, CYBB, LILRB4, CCR5, PLA2G7, SLC15A3, FPR3, NCKAP1L, CD68, CREG1, PIK3AP1, CD84, LGALS9, CCR1, CD86, NPL, MAN2B1, LILRB2, MS4A7, IFI30, CTSS, PSAP, CTSZ, GM2A, PIK3R5,
MSR1, C3AR1, IL10RA, NCF2, PILRA, CCRL2, TLR2, AMPD3, CSF1R, PLEK, SIGLEC1, TLR4, AIF1, ACP5, HLA-DRB1, TBXAS1, GPR84, LYN, SIGLEC9, HCK, DOCK2, CD163, IRF5, ADGRE2, CD274,
SQOR, IRAK3, CHST11, STX11, LILRB1, RNF19B, CTSB, FCER1G, LAPTM5, ADA2, PLEKHO2, FCGRT, TNFRSF1B, TNFAIP2, TLR8, PSTPIP2, AOAH, SLAMF7, NINJ1, PLAUR, LHFPL2, RAB7B, STAB1, PARVG, SYK,
CMKLR1, PTPRE, MPEG1, LACTB, MS4A4A, APOL3, IL1RN, GBP1, LAIR1, SLC43A2, DHX58, CAPG, SOD2, CD4, CTSL, ITGAM, CMPK2, PLEKHO1, KCNK13, ICAM1, MGAT1, HLA-DRB4, SAMHD1, OSCAR, FERMT3,
SIRPA, ITGAX, PARP14, NR1H3, SERPINB1, RPS6KA1, GRN, RSAD2, NRROS, VAV1, IGSF6, MFSD1, ADAP2, THEMIS2, HK3, BTK, FTL, TNIP1, MMP19, LAP3, TYMP, NFKB1, DDX60L, IFNGR2, SNX10,
BACH1, SLAMF8, CD53, PTAFR, MS4A6A, TRAF1, C1QC, CD40, DRAM1, LCP1, MYO9B, TREM2, LILRA3, ZC3H12A, PLCB2, ARHGAP31, LIPA, FUCA1, ADCY7, MSC, LCP2, VSIG4, TNFSF13, EPSTI1, PFKFB3,
ACOD1, NFKBIE, CXCL11, ASAH1, FCGR2C, TYROBP, CD14, SPI1, FGL2, SLC31A2, FLVCR2, P2RX7, CD302, LY96, DMXL2, MX2, CD83, STAT5A, MYO1G, FNIP2, HLA-DPA1, NOD2, CASP4, GNA15, SLC37A2,
ACSL1, C5AR1, TRPM2, GBP2, HEXB, CLEC7A, TPP1, RNF130, TNFAIP8, ADORA2A, IL27, LACC1, OGFRL1, MMP9, HLA-DPB1, SRC, SLC2A6, CD300LB, CYP27A1, ANKRD22, MACROH2A1, IFIH1, CYTH4, HCLS1, LGMN,
CD164, UNC93B1, RAB20, GPR132, SLC7A7, ARHGEF6, ELF4, PARP12, PLXDC2, HLA-DMA, CEBPB, RUNX1, RELT, FCGR1A, ZNRF2, BCL3, HLA-DMB, KMO, JAK2, TM4SF19, CLEC5A, COXFA4L3, NLRC4, DOCK8, C1QA,
KCNN4, TNF, IRAK2, TLR1, FCGR1CP, FGR, ARAP1, IL1B, LILRB3, IFIT2, RAPGEF1, CXCL16, GNS, APOL6, CCL2, NPC2, CXCL9, RP11-480G7.2, IL10, IFIT3, LILRA6, CLEC12A, GBP4, SAMSN1, LAMP1,
KCNJ5-AS1, CXCL3, TRPV2, LILRB5, CASP5, IL17RA, CD180, PLXNC1, FGD2, MOB3C, SLC49A3, RGL1, APOBR, FCGR2B, RASSF4, WIPF1, TMEM106A, FOLR2, ATP6V1B2, IRF7, CLEC4E, SOCS3, AP5B1, IDO1, RHBDF2,
IL6R, CYP1B1, ADGRE1, ZNF710, BCL2A1, SCPEP1, OAS2, CTSH, PKD2L1, NFKB2, PRKCD, DOCK11, LMO2, OASL, LYZ, TICAM1, C11orf21, TOM1, IQGAP2, PTPN6, MAP3K8, SPHK1, EVI2A, LITAF, USP12
